Organism: Homo sapiens
Source: miEAA, miRPathDB GO Biological process mature

microRNAs (4):
hsa-miR-3191-5p, hsa-miR-3659, hsa-miR-1-3p, hsa-miR-206

microRNA set: positive regulation of ion transmembrane transport
